# formate-tetrahydrofolate ligase activity

Organism: Gallus gallus
Source: Gene Ontology annotations
Aspect: molecular function
Evidence codes: IBA biological aspect of ancestor; IEA electronic annotation

Catalysis of the reaction: ATP + formate + tetrahydrofolate = ADP + phosphate + 10-formyltetrahydrofolate.

Genes annotated directly (2):
- MTHFD1L (methylenetetrahydrofolate dehydrogenase (NADP+ dependent) 1 like): enables, IEA; IBA
- MTHFD1 (methylenetetrahydrofolate dehydrogenase, cyclohydrolase and formyltetrahydrofolate synthetase 1): enables, IEA

Identifier: GO:0004329
Synonyms: 10-formyl-THF synthetase activity
Parent terms: is a ligase activity, forming carbon-nitrogen bonds
